ZBTB48 (zinc finger and BTB domain containing 48)
Homo sapiens, ChEA3 tissue library, cervix

Content: genes co-expressed with the factor in samples of this tissue

Co-expressed genes (300):
MUS81, TRAPPC14, LRRC14, ARMC7, FASTKD4, TRAF4, ZNF646, HEXIM2, BRD2, JMJD4, ATRIP, TARBP2, GMPPB, RCE1, NECAB3, ZNF707, C22orf15, TRIM11, DXO, MAP3K11, ATAD3B, AGRP, RNASEH2C, ZNF335, ARMC5,
DRG2, PCNX3, TMPRSS9, TUT1, LZTR1, MST1, ZNF687, DPH7, THAP7, CPSF4, ANAPC2, IER2, FAAP100, SHARPIN, RECQL5, TRMT2A, YJU2B, PYCR3, RNF207, DUS3L, KAZALD1, POLG, TMEM234, SLC2A8, SNAP47,
AARS2, C8orf82, FCSK, AP5B1, SLC16A3, MYL5, HSD17B1, PLEKHJ1, ZNF8-ERVK3-1, TRAF2, ARFGAP1, MZF1, PANK4, PPP1R10, ABHD16B, DHX34, GPAA1, MIB2, ZNF276, APBB3, TIGD5, ZNF446, EME2, POLM, OXLD1,
PLEKHG4, PIGO, PNKP, PMS2P2, ABHD14A-ACY1, GPT, ACAP1, NOL6, ABHD17A, STK11IP, SPHK2, CENPM, NLE1, HPS6, FBXL6, WASH6P, C19orf25, TRMT61A, RHBDD3, DENND4B, RBM14, TSSC4, TEPSIN, CYBC1, BBC3,
POLL, LENG9, DHX30, ASPSCR1, CAPN10, GLI4, TRMT1, TAF6L, RTEL1, ZNF324, SMPD4, PPP1R27, RAB26, ARFGAP2, THA1P, DUS1L, SIRT7, LRRC8E, LSMEM2, POLRMT, STAG3L5P, FBXW9, ACTL10, BCAR1, ARRDC1,
EGLN2, TMEM150A, SLC7A5P1, ATXN7L2, E4F1, SPSB2, ARFRP1, ANKS3, ASB6, TULP1, ATP4A, NDOR1, N4BP3, ABCA7, GCDH, WDR4, RNF123, FASTK, TAF1C, PRAP1, ZNF500, SKIC2, PRSS53, B3GALT6, BRPF1,
KRABD3, LINC03040, DALRD3, HSF1, NT5C, GPR137, TOE1, MAMDC4, ZFPM1, ABCB8, DNAJB12, SNAPC4, CARD9, MYBBP1A, ARHGEF17, TPRA1, USP19, DVL2, MAPK8IP3, ABHD17AP3, RECQL4, WDR24, BRD1, ST13P21, ZNF668,
RP11-864I4.1, MIIP, SLC1A5, RP11-727F15.14, FANCG, COQ8B, PPP1R1B, GFUS, KB-226F1.4, CDK10, PPRC1, MED22, JUNB, FBXL9P, SCRIB, TRMU, H2AC25, SLC33A2, CPSF1, CARNS1, DDX56, PATZ1, GRAPL, TELO2, TONSL,
GLTPD2, SPOUT1, ZNHIT2, TMCO6, STAG3L3, RP11-810P12.1, RIC8A, PAXX, H2BC8, PKD1, NFKB2, SESN2, PHB2, AP5Z1, SLC29A2, CC2D1B, BCAN, TSPAN4, ZNF324B, ADGRF3, CARS2, ATP5MFP1, ZNF696, MAN2C1, C21orf58,
ACBD4, RHOT2, C20orf144, RP11-216L13.21, TPGS1, MXD3, TBL3, CYP2T1P, GRK6, ABTB2, AJM1, CCDC142, AC000078.5, APBA3, SLC25A25, RP11-114H24.4, SLC26A6, IFRD2, HCFC1, H3C8, NTN3, SLC39A13, MIGA2, HES4, LRRC41,
TMEM129, PEX16, COMMD5, HDAC10, PUSL1, THOC6, SLC12A4, AC004980.7, SEC16A, MMP24, TEX22, ZNF263, CLUH, SH3GLB2, YDJC, VWA5B2, VTI1BP4, PISD, H2BC20P, TEDC2, NPW, ADCK5, CHPF2, H2AC12, FLAD1,
HDAC7, H2AC4, PNPLA6, HCFC1R1, H2AC11, UFSP1, SGSH, RP1-130L23.1, KCNK5, CTC-398G3.1, NAPRT, WDR62, ZC3H3, RPTOR, CCDC78, CHTF18, RRP7BP, MAU2, PHKG1P2, TOR2A, SLC26A1, ZFTRAF1, UBE2J2, POLR3H, DDX39A
